# response to activity (GO:0014823)

Organism: Rattus norvegicus
Source: miEAA, GO Annotations indirect mature

microRNAs (35):
- rno-let-7d-5p
- rno-miR-1-3p
- rno-miR-10b-5p
- rno-miR-124-3p
- rno-miR-132-3p
- rno-miR-134-5p
- rno-miR-139-5p
- rno-miR-144-3p
- rno-miR-145-5p
- rno-miR-17-5p
- rno-miR-181a-5p
- rno-miR-181c-5p
- rno-miR-190a-5p
- rno-miR-199a-5p
- rno-miR-200a-3p
- rno-miR-200b-3p
- rno-miR-200c-3p
- rno-miR-206-3p
- rno-miR-21-3p
- rno-miR-21-5p
- rno-miR-212-3p
- rno-miR-216a-5p
- rno-miR-26a-5p
- rno-miR-26b-5p
- rno-miR-27a-3p
- rno-miR-27b-3p
- rno-miR-29a-3p
- rno-miR-29b-3p
- rno-miR-30a-5p
- rno-miR-320-3p
- rno-miR-351-5p
- rno-miR-376b-5p
- rno-miR-429
- rno-miR-433-3p
- rno-miR-450a-5p
